chr19 5863036 5863275
Gallus gallus, miEAA, miRBase Cluster precursor

microRNAs (2):
- gga-mir-144
- gga-mir-451
